Disease: combined saposin deficiency
Species: Homo sapiens
Database: Alliance of Genome Resources disease annotations
Description: A sphingolipidosis characterized by absence of expression of both isoforms of PSAP (SAP1 and SAP2) resulting in hepatosplenomegaly and severe neurological disease that has material basis in homozygous or compound heterozygous mutation in PSAP on 10q22.1.
Identifier: DOID:0111330
Synonyms: COMBINED PSAP DEFICIENCY; combined SAP deficiency; encephalopathy due to prosaposin deficiency; prosaposin deficiency; PSAPD; SPHINGOLIPID ACTIVATOR PROTEIN 1 DEFICIENCY
Parent terms: is a metachromatic leukodystrophy
Evidence codes: IAGP association of genotype and phenotype; IEA electronic annotation

Associated genes (3):
- PSAPL1 (prosaposin like 1): implicated via orthology, IEA based on Sap-r (Dme)
- SFTPB (surfactant protein B): implicated via orthology, IEA based on Sap-r (Dme)
- PSAP (prosaposin): implicated via orthology, IEA based on Psap (Mmu), Sap-r (Dme), psap (Dre) | implicated, IAGP
